Gene list: Defective AHCY causes Hypermethioninemia with S-adenosylhomocysteine hydrolase deficiency (HMAHCHD)
Species: Homo sapiens
Database: Harmonizome dataset Reactome Pathways
Set type: pathway
Association: protein-pathway associations from curated pathways
Measurement: association by literature curation

Genes (89):
- ACSM1 (acyl-CoA synthetase medium chain family member 1)
- ACSM2A (acyl-CoA synthetase medium chain family member 2A)
- ACSM2B (acyl-CoA synthetase medium chain family member 2B)
- ACSM4 (acyl-CoA synthetase medium chain family member 4)
- ACSM5 (acyl-CoA synthetase medium chain family member 5)
- AHCY (adenosylhomocysteinase)
- BPNT1 (3'(2'), 5'-bisphosphate nucleotidase 1)
- CNDP2 (carnosine dipeptidase 2)
- COMT (catechol-O-methyltransferase)
- CYP1A2 (cytochrome P450 family 1 subfamily A member 2)
- GCLC (glutamate-cysteine ligase catalytic subunit)
- GCLM (glutamate-cysteine ligase modifier subunit)
- GGCT (gamma-glutamylcyclotransferase)
- GGT1 (gamma-glutamyltransferase 1)
- GGT2P (gamma-glutamyltransferase 2, pseudogene)
- GGT3P (gamma-glutamyltransferase 3 pseudogene)
- GGT5 (gamma-glutamyltransferase 5)
- GGT6 (gamma-glutamyltransferase 6)
- GGT7 (gamma-glutamyltransferase 7)
- GLYAT (glycine-N-acyltransferase)
- GLYATL1 (glycine-N-acyltransferase like 1)
- GLYATL2 (glycine-N-acyltransferase like 2)
- GSS (glutathione synthetase)
- GSTA1 (glutathione S-transferase alpha 1)
- GSTA2 (glutathione S-transferase alpha 2)
- GSTA3 (glutathione S-transferase alpha 3)
- GSTA4 (glutathione S-transferase alpha 4)
- GSTA5 (glutathione S-transferase alpha 5)
- GSTM1 (glutathione S-transferase mu 1)
- GSTM2 (glutathione S-transferase mu 2)
- GSTM3 (glutathione S-transferase mu 3)
- GSTM4 (glutathione S-transferase mu 4)
- GSTM5 (glutathione S-transferase mu 5)
- GSTO1 (glutathione S-transferase omega 1)
- GSTO2 (glutathione S-transferase omega 2)
- GSTP1 (glutathione S-transferase pi 1)
- GSTT1 (glutathione S-transferase theta 1)
- GSTT2 (glutathione S-transferase theta 2 (gene/pseudogene))
- GSTT2B (glutathione S-transferase theta 2B)
- GSTZ1 (glutathione S-transferase zeta 1)
- HPGDS (hematopoietic prostaglandin D synthase)
- MAT1A (methionine adenosyltransferase 1A)
- MAT2A (methionine adenosyltransferase 2A)
- MAT2B (methionine adenosyltransferase 2 non-catalytic beta subunit)
- MGST1 (microsomal glutathione S-transferase 1)
- MGST2 (microsomal glutathione S-transferase 2)
- MGST3 (microsomal glutathione S-transferase 3)
- MTR (5-methyltetrahydrofolate-homocysteine methyltransferase)
- MTRR (5-methyltetrahydrofolate-homocysteine methyltransferase reductase)
- NAT1 (N-acetyltransferase 1)
- NAT2 (N-acetyltransferase 2)
- NNMT (nicotinamide N-methyltransferase)
- OPLAH (5-oxoprolinase, ATP-hydrolysing)
- PAPSS1 (3'-phosphoadenosine 5'-phosphosulfate synthase 1)
- PAPSS2 (3'-phosphoadenosine 5'-phosphosulfate synthase 2)
- SLC26A1 (solute carrier family 26 member 1)
- SLC26A2 (solute carrier family 26 member 2)
- SLC35B2 (solute carrier family 35 member B2)
- SLC35B3 (solute carrier family 35 member B3)
- SLC35D1 (solute carrier family 35 member D1)
- SULT1A1 (sulfotransferase family 1A member 1)
- SULT1A2 (sulfotransferase family 1A member 2)
- SULT1A3 (sulfotransferase family 1A member 3)
- SULT1B1 (sulfotransferase family 1B member 1)
- SULT1C2 (sulfotransferase family 1C member 2)
- SULT1C4 (sulfotransferase family 1C member 4)
- SULT1E1 (sulfotransferase family 1E member 1)
- SULT2A1 (sulfotransferase family 2A member 1)
- SULT2B1 (sulfotransferase family 2B member 1)
- SULT4A1 (sulfotransferase family 4A member 1)
- TPMT (thiopurine S-methyltransferase)
- UGDH (UDP-glucose 6-dehydrogenase)
- UGP2 (UDP-glucose pyrophosphorylase 2)
- UGT1A1 (UDP glucuronosyltransferase family 1 member A1)
- UGT1A3 (UDP glucuronosyltransferase family 1 member A3)
- UGT1A4 (UDP glucuronosyltransferase family 1 member A4)
- UGT1A5 (UDP glucuronosyltransferase family 1 member A5)
- UGT1A6 (UDP glucuronosyltransferase family 1 member A6)
- UGT1A7 (UDP glucuronosyltransferase family 1 member A7)
- UGT1A8 (UDP glucuronosyltransferase family 1 member A8)
- UGT1A9 (UDP glucuronosyltransferase family 1 member A9)
- UGT2A1 (UDP glucuronosyltransferase family 2 member A1 complex locus)
- UGT2B10 (UDP glucuronosyltransferase family 2 member B10)
- UGT2B11 (UDP glucuronosyltransferase family 2 member B11)
- UGT2B15 (UDP glucuronosyltransferase family 2 member B15)
- UGT2B17 (UDP glucuronosyltransferase family 2 member B17)
- UGT2B28 (UDP glucuronosyltransferase family 2 member B28)
- UGT2B4 (UDP glucuronosyltransferase family 2 member B4)
- UGT2B7 (UDP glucuronosyltransferase family 2 member B7)
